lung-associated mesenchyme development
Sus scrofa, Gene Ontology annotations

The biological process whose specific outcome is the progression of a lung-associated mesenchyme from an initial condition to its mature state. This process begins with the formation of lung-associated mesenchyme and ends with the mature structure. Lung-associated mesenchyme is the tissue made up of loosely connected mesenchymal cells in the lung.

Identifier: GO:0060484
Synonyms: lung mesenchyme development; pulmonary mesenchyme development
Parent terms: is a mesenchyme development; part of lung development
Aspect: biological process
Evidence codes: IEA electronic annotation

Genes annotated directly (1):
- WNT11 (Wnt family member 11): involved in, IEA
